Organism: Pseudomonas aeruginosa PAO1
Source: Gene Ontology annotations
Aspect: molecular function
Evidence codes: IBA biological aspect of ancestor; IEA electronic annotation; ISS sequence or structural similarity

Genes annotated directly (2):
- PA4069 (hypothetical protein): enables, IEA; IBA
- rmlD: enables, IEA; IBA; ISS PMID:11065359

GO term: dTDP-4-dehydrorhamnose reductase activity
Catalysis of the reaction: dTDP-6-deoxy-L-mannose + NADP+ = dTDP-4-dehydro-6-deoxy-L-mannose + H+ + NADPH.
Identifier: GO:0008831
Parent terms: is a oxidoreductase activity, acting on the CH-OH group of donors, NAD or NADP as acceptor
